Gene set: Myocytes
Species: Homo sapiens
Database: Enrichr library PanglaoDB Augmented 2021
Set type: marker genes of a cell type
Resource: https://panglaodb.se/

Genes (163):
ACTA1, ACTC1, ACTN2, ACTN3, ADAM12, ALPK3, ANGPTL2, ANKRD1, ANKRD2, ARHGAP26, ASB10, ASB5, C10orf71, CACNA1S, CACNG1, CAPZA3, CASQ1, CASQ2, CAV3, CDH15, CHODL, CKM, CKMT2, CLOCK, CMKLR1,
CMYA5, COL3A1, COL4A1, COX6A2, COX7A1, CRYAB, CSRP3, CXCR4, DES, DHRS7C, DLL1, DMD, DOCK1, DOCK5, EDN1, EDNRA, ENO3, FABP3, FHL2, FLNC, GATA4, GATA5, HHATL, HRC, HSPB2,
HSPB2-C11orf52, HSPB3, HSPB6, HSPB7, HSPB8, IL4, IL4R, IP6K3, IQSEC1, ISLR, ITGA3, ITGA7, JPH2, KBTBD13, KLHL38, KLHL40, KLHL41, LAMA2, LAMB1, LDB1, LDB3, LMOD1, LMOD2, LRRC30, MEF2A,
MEF2B, MEF2D, MMP2, MMP9, MRC1, MSTN, MYF5, MYF6, MYH1, MYH14, MYH2, MYH4, MYH6, MYH7, MYH8, MYL1, MYL11, MYL2, MYL3, MYOC, MYOD1, MYOG, MYOZ1, MYOZ2, NBR1,
NEB, NID1, NID2, NMRK2, NOTCH3, NPHS1, NPPA, NPPB, NRAP, PAX3, PAX7, PDLIM3, PGAM2, PLD1, PLPP7, POPDC2, PPP1R3A, PRKCQ, PRKG1, PRRX1, PTGIR, PTK2, PXN, PYGM, RASL12,
RPL7P3, SGCA, SGCD, SGCG, SIX1, SIX4, SLN, SMCO1, SMPX, SMYD1, SPEG, SRL, SULF1, SYNPO2, SYPL2, TCAP, THBS4, TMOD4, TNNC1, TNNC2, TNNI1, TNNI2, TNNT1, TNNT3, TPM1,
TPM2, TRDN, TRIM54, TRIM55, TRIM63, TRIO, TTN, UNC45B, VGLL2, WASHC1, WIPF1, XIRP1, XIRP2
